positive regulation of epithelial cell apoptotic process
Macaca mulatta, Gene Ontology annotations

Any process that activates or increases the frequency, rate or extent of epithelial cell apoptotic process.

Identifier: GO:1904037
Synonyms: positive regulation of epitheliocyte apoptotic process; up regulation of epithelial cell apoptotic process; up regulation of epitheliocyte apoptotic process; up-regulation of epithelial cell apoptotic process; up-regulation of epitheliocyte apoptotic process; upregulation of epithelial cell apoptotic process
Parent terms: is a positive regulation of apoptotic process; is a regulation of epithelial cell apoptotic process
Regulates: positively regulates epithelial cell apoptotic process
Child terms with annotated genes: positive regulation of keratinocyte apoptotic process (3); positive regulation of podocyte apoptotic process (2)
Aspect: biological process
Evidence codes: IEA electronic annotation

Genes annotated directly (1):
- CARM1 (coactivator associated arginine methyltransferase 1): involved in, IEA

Further genes annotated to more specific terms (5):
- GSN (gelsolin)
- PIAS4 (protein inhibitor of activated STAT 4)
- PLA2G1B (phospholipase A2 group IB)
- PLA2R1 (phospholipase A2 receptor 1)
- SFRP4 (secreted frizzled related protein 4)
